Relations of Homo sapiens ADAM8 in curated interaction databases, through Pathway Commons

ADAM8 interacts with APEX1 (BioGRID) [PMID 28986522]; CA9 (BioGRID) [PMID 28692057]; FNBP1 (IntAct) [PMID 25825872]; FNBP1L (IntAct) [PMID 25825872]; FST (IntAct) [PMID 15574124]; FSTL3 (IntAct) [PMID 15574124]; NCF1 (IntAct) [PMID 25825872]; OSTF1 (IntAct) [PMID 25825872]; SNX18 (IntAct) [PMID 25825872]; SNX33 (IntAct) [PMID 25825872]; SNX9 (IntAct) [PMID 25825872]; SRC (IntAct) [PMID 25825872]; TEC (IntAct) [PMID 25825872]; TPP2 (BioGRID) [PMID 26344197]; TRIP10 (IntAct) [PMID 25825872].
ADAM8 is in a complex with ITGA9 (CORUM) [PMID 16995821]; ITGB1 (CORUM) [PMID 16995821].